Organism: Macaca mulatta
Source: Gene Ontology annotations
Aspect: molecular function
Evidence codes: IEA electronic annotation

Genes annotated directly (2):
- SULT2A1: enables, IEA
- SULT1C3: enables, IEA

GO term: alcohol sulfotransferase activity
Catalysis of the reaction: 3'-phosphoadenosine 5'-phosphosulfate + an alcohol = adenosine 3',5'-bisphosphate + an alkyl sulfate.
Identifier: GO:0004027
Synonyms: alcohol sulphotransferase activity
Parent terms: is a sulfotransferase activity
